GO term: seminal vesicle development
Species: Rattus norvegicus
Database: Gene Ontology annotations
Description: The progression of the seminal vesicle over time, from its formation to the mature structure. The seminal vesicle is a gland that contributes to the production of semen.
Identifier: GO:0061107
Parent terms: is a reproductive structure development; is a gland development
Child terms with annotated genes: seminal vesicle epithelium development (1); seminal vesicle morphogenesis (1)
Aspect: biological process
Evidence codes: IEP expression pattern

Genes annotated directly (1):
- Serpina5 (serpin family A member 5): involved in, IEP PMID:9662429

Further genes annotated to more specific terms (2):
Id4, Serpine2
